Organism: Mus musculus
Source: MSigDB 2026.2.Mm, Mammalian Phenotype Ontology

Members (7):
- Chi3l1 (chitinase 3 like 1)
- Ebi3 (Epstein-Barr virus induced gene 3)
- Il13 (interleukin 13)
- Il25 (interleukin 25)
- Il4ra (interleukin 4 receptor, alpha)
- Nfatc2ip (nuclear factor of activated T cells, cytoplasmic, calcineurin dependent 2 interacting protein)
- Stat6 (signal transducer and activator of transcription 6)

Set: MP_DECREASED_T_HELPER_2_CELL_NUMBER
reduction in the number of the type of T-helper cell whose cytokine production promotes defense against extracellular parasites and humoral immune responses typical of allergy
Exact source: MP:0008091
